GDP-Man:Man(1)GlcNAc(2)-PP-Dol alpha-1,3-mannosyltransferase activity
Homo sapiens, Gene Ontology annotations

Catalysis of the reaction: a beta-D-Man-(1->4)-beta-D-GlcNAc-(1->4)-alpha-D-GlcNAc-diphospho-di-trans,poly-cis-dolichol + GDP-alpha-D-mannose = an alpha-D-Man-(1->3)-beta-D-Man-(1->4)-beta-D-GlcNAc-(1->4)-alpha-D-GlcNAc-diphospho-di-trans,poly-cis-dolichol + GDP + H+.

Identifier: GO:0004378
Synonyms: GDP-D-mannose:D-Man-beta-(1->4)-D-GlcNAc-beta-(1->4)-D-GlcNAc-diphosphodolichol 3-alpha-mannosyltransferase activity
Parent terms: is a alpha-1,3-mannosyltransferase activity; is a GlcNAc(2)-PP-Dol mannosyltransferase activity
Aspect: molecular function
Evidence codes: IDA direct assay; IEA electronic annotation

Genes annotated directly (1):
- ALG2 (ALG2 alpha-1,3/1,6-mannosyltransferase): enables, IDA PMID:12684507; IDA PMID:35136180; IEA
